Organism: Rattus norvegicus
Source: Gene Ontology annotations
Aspect: molecular function
Evidence codes: IBA biological aspect of ancestor; IDA direct assay; IEA electronic annotation; IMP mutant phenotype; ISS sequence or structural similarity; TAS traceable author statement

Genes annotated directly (5):
- Amy1 (amylase alpha 1): enables, TAS PMID:12851717; IEA
- Amy2a3 (amylase 2a3): enables, IDA PMID:23007066; IMP PMID:23007066; IEA; ISS; 1 more
- LOC103689940 (pancreatic alpha-amylase-like): enables, IDA PMID:23007066; IMP PMID:23007066; IEA; ISS; 1 more
- LOC120100609 (pancreatic alpha-amylase-like): enables, IDA PMID:23007066; IMP PMID:23007066; IEA; ISS; 1 more
- LOC120100610 (pancreatic alpha-amylase-like): enables, IDA PMID:23007066; IMP PMID:23007066; IEA; ISS; 1 more

GO term: alpha-amylase activity
Catalysis of the endohydrolysis of (1->4)-alpha-D-glucosidic linkages in polysaccharides containing three or more alpha-(1->4)-linked D-glucose units.
Identifier: GO:0004556
Parent terms: is a amylase activity
